Pathway: G protein mediated signaling pathway
Species: Mus musculus
Database: Rat Genome Database Pathway Ontology annotations
Description: G-proteins act as signal transducers between activated receptors or other incoming signals and downstream effectors. They comprise the heterotrimeric G proteins downstream of G protein-coupled receptors (GPCRs) and the Ras superfamily of small, monomeric G proteins. They function as molecular switches, alternating between the GDP-inactive and GTP-active bound state.
Identifier: PW:0000125
Parent terms: is a signaling pathway
Child terms with annotated genes: Ras superfamily mediated signaling pathway (78); heterotrimeric G protein mediated signaling pathway (76)
Evidence codes: IDA direct assay; ISO sequence orthology

Genes annotated directly (8):
- Chga (chromogranin A): ISO PMID:11257446
- Grk3 (G protein-coupled receptor kinase 3): ISO PMID:29081032
- Gnao1 (guanine nucleotide binding protein, alpha O): ISO PMID:18162464
- Adora1 (adenosine A1 receptor): ISO PMID:19574994
- Plcd1 (phospholipase C, delta 1): ISO PMID:8663582
- Grk2 (G protein-coupled receptor kinase 2): ISO PMID:29081032
- Ltb4r1 (leukotriene B4 receptor 1): IDA PMID:16043658
- F2r (coagulation factor II thrombin receptor): ISO PMID:15145074

Further genes annotated to more specific terms (152):
Actr2 Actr3 Adcy1 Adcy2 Adcy3 Adcy4 Adcy5 Adcy6 Adcy7 Adcy8 Adcy9 Adra1a Adra1b Adra1d Adrb1 Adrb2 Adrb3 Ager Agtr1a Agtr2 Ap2a1 Ap2m1 Arf1 Arfgap1 Arfip2
Arl6 Arpc1a Arpc1b Arpc2 Arpc3 Arpc4 Arpc5 Asap1 Avpr1a Avpr1b Avpr2 Baiap2 Bdkrb1 Bdkrb2 Casr Cbl Cd4 Cdc42 Cfl1 Chrm1 Chrm2 Chrm3 Chrm4 Chrm5 Clta
Cltb Copa Crhr1 Crhr2 Crk Cyfip1 Cyth2 Dennd1c Dennd4a Dennd4b Dennd4c Dlc1 Drd1 Drd2 Drd3 Drd4 Drd5 Ednra Erbb2 Flna Gbf1 Gcgr Gdi2 Gga3 Ghsr
Git1 Gna11 Gna13 Gna14 Gna15 Gnai1 Gnai2 Gnai3 Gnal Gnaq Gnas Gnb1 Gng3 Gosr2 Gper1 Hcrtr1 Hcrtr2 Hmga2 Iqgap1 Jun Kdelr1 Lhcgr Limk1 Lpar1 Lpar3
Map2k4 Mapk8 Mc1r Mc2r Mc3r Mc4r Mc5r Oxtr Pak1 Pip5k1a Plcb1 Plcb2 Plcb3 Plcb4 Pld2 Plekhg4 Ppp5c Prex1 Pth1r Ptk2b Rab10 Rab11a Rab13 Rab14 Rab2a
Rab3ip Rab4a Rab5a Rab8a Rab8b Rac1 Rapgef1 Rgs12 Rgs2 Rgs4 Rgs5 Rgs7 Rgs7bp Rgs9 Rheb Rhoa Rhoq S1pr1 Snx13 Sorbs1 Sos1 Ssh1 Tbc1d1 Tbc1d4 Tiam1
Trp73 Uso1
